Organism: Rattus norvegicus
Source: Rat Genome Database disease ontology annotations
Evidence codes: ISO sequence orthology

Genes annotated directly (1):
- Fanci: ISO from CTD; ISO from OMIM; ISO from ClinVar PMID:16199547; 1 more

Disease: Fanconi anemia complementation group I
A Fanconi anemia that has material basis in homozygous or compound heterozygous mutation in the FANCI gene on chromosome 15q26.
Identifier: DOID:0111091
Synonyms: FANCI; FANCI-related disorder
Parent terms: is a autosomal recessive disease; is a Fanconi anemia
